Structure: inner medullary collecting duct
Species: Mus musculus
Database: Alliance of Genome Resources curated wild-type expression
Identifier: EMAPA:28370
Parent terms: is a medullary collecting duct; part of ureteric trunk; part of inner renal medulla
Aspect: anatomical structure

Genes expressed here (148):
- AA986860 (expressed sequence AA986860): (TS26, RNA in situ)
- Aard (alanine and arginine rich domain containing protein): (TS28, RNA in situ)
- Abr (active BCR-related gene): (TS28, RNA in situ); (TS26, RNA in situ)
- Actc1 (actin, alpha, cardiac muscle 1): (TS28, RNA in situ)
- Adgrg1 (adhesion G protein-coupled receptor G1): (TS28, RNA in situ); (TS26, RNA in situ)
- Adgrg6 (adhesion G protein-coupled receptor G6): (TS28, RNA in situ) PMID:37566066
- Adh1 (alcohol dehydrogenase 1 (class I)): (TS28, RNA in situ); (TS26, RNA in situ)
- Aggf1 (angiogenic factor with G patch and FHA domains 1): (TS27, RNA in situ)
- Aktip (AKT interacting protein): (TS26, RNA in situ)
- Aldh1a3 (aldehyde dehydrogenase family 1, subfamily A3): (TS28, RNA in situ)
- Aldh7a1 (aldehyde dehydrogenase family 7, member A1): (TS26, RNA in situ)
- Aldh9a1 (aldehyde dehydrogenase 9, subfamily A1): (TS26, RNA in situ); (TS28, RNA in situ)
- Anxa11 (annexin A11): (TS26, RNA in situ); (TS28, RNA in situ)
- Ap1m2 (adaptor protein complex AP-1, mu 2 subunit): (TS26, RNA in situ)
- App (amyloid beta precursor protein): (TS26, RNA in situ)
- Aqp2 (aquaporin 2): (TS26, RNA in situ); (TS28, immunohistochemistry); 5 more
- Aqp3 (aquaporin 3): (TS28, RNA in situ)
- Aqp4 (aquaporin 4): (TS26, RNA in situ); (TS28, RNA in situ)
- Aqp6 (aquaporin 6): (TS28, RNA in situ)
- Arhgap24 (Rho GTPase activating protein 24): (TS28, RNA in situ)
- Atp1b1 (ATPase, Na+/K+ transporting, beta 1 polypeptide): (TS26, RNA in situ); (TS28, RNA in situ)
- Atp6v1b1 (ATPase, H+ transporting, lysosomal V1 subunit B1): (TS28, RNA in situ)
- Atp6v1e1 (ATPase, H+ transporting, lysosomal V1 subunit E1): (TS28, RNA in situ); (TS26, RNA in situ)
- B4galt6 (UDP-Gal:betaGlcNAc beta 1,4-galactosyltransferase, polypeptide 6): (TS28, RNA in situ); (TS26, RNA in situ)
- Bsnd (barttin CLCNK type accessory beta subunit): (TS28, RNA in situ)
- Ca2 (carbonic anhydrase 2): (TS28, RNA in situ); (TS26, RNA in situ)
- Calb1 (calbindin 1): (TS28, immunohistochemistry); (TS28, immunohistochemistry) PMID:18618131
- Calm2 (calmodulin 2): (TS28, RNA in situ)
- Ccdc198 (coiled-coil domain containing 198): (TS26, RNA in situ)
- Cd2ap (CD2-associated protein): (TS26, RNA in situ); (TS28, RNA in situ)
- Cdh1 (cadherin 1): (TS28, immunohistochemistry) PMID:37566066; (TS26, RNA in situ)
- Cited2 (Cbp/p300-interacting transactivator, with Glu/Asp-rich carboxy-terminal domain, 2): (TS27, RNA in situ)
- Clcn5 (chloride channel, voltage-sensitive 5): (TS26, RNA in situ)
- Clcnkb (chloride channel, voltage-sensitive Kb): (TS26, RNA in situ); (TS28, RNA in situ)
- Cldn8 (claudin 8): (TS28, RNA in situ); (TS26, RNA in situ)
- Clu (clusterin): (TS26, RNA in situ)
- Col18a1 (collagen, type XVIII, alpha 1): (TS28, RNA in situ)
- Csnk1a1 (casein kinase 1, alpha 1): (TS28, RNA in situ)
- Ctnna1 (catenin alpha 1): (TS28, RNA in situ)
- Cttn (cortactin): (TS27, RNA in situ)
- Cux2 (cut-like homeobox 2): (TS27, RNA in situ)
- Dab2 (disabled 2, mitogen-responsive phosphoprotein): (TS26, RNA in situ)
- E2f1 (E2F transcription factor 1): (TS27, RNA in situ)
- Elk4 (ETS transcription factor ELK4): (TS27, RNA in situ)
- Eps8 (EGFR pathway substrate 8): (TS26, RNA in situ)
- Eps8l2 (EPS8-like 2): (TS26, RNA in situ)
- Extl3 (exostosin-like glycosyltransferase 3): (TS26, RNA in situ)
- Fblim1 (filamin binding LIM protein 1): (TS27, RNA in situ)
- Fgfr2 (fibroblast growth factor receptor 2): (TS26, RNA in situ)
- Fhod1 (formin homology 2 domain containing 1): (TS26, RNA in situ); (TS28, RNA in situ)
- Foxi1 (forkhead box I1): (TS28, RNA in situ); (TS26, RNA in situ)
- Foxj2 (forkhead box J2): (TS27, RNA in situ)
- Frk (fyn-related kinase): (TS26, RNA in situ); (TS28, RNA in situ)
- Fxyd2 (FXYD domain-containing ion transport regulator 2): (TS28, RNA in situ)
- Gart (phosphoribosylglycinamide formyltransferase): (TS26, RNA in situ)
- Gas5 (growth arrest specific 5): (TS26, RNA in situ)
- Gata2 (GATA binding protein 2): (TS26, RNA in situ); (TS28, RNA in situ)
- Gata3 (GATA binding protein 3): (TS27, RNA in situ)
- Gclc (glutamate-cysteine ligase, catalytic subunit): (TS26, RNA in situ)
- Gm2a (GM2 ganglioside activator protein): (TS26, RNA in situ)
- Gprc5c (G protein-coupled receptor, family C, group 5, member C): (TS28, RNA in situ); (TS26, RNA in situ)
- Grik2 (glutamate receptor, ionotropic, kainate 2 (beta 2)): (TS26, RNA in situ)
- Gsr (glutathione reductase): (TS26, RNA in situ)
- Gss (glutathione synthetase): (TS26, RNA in situ)
- Gstm2 (glutathione S-transferase, mu 2): (TS28, RNA in situ); (TS26, RNA in situ)
- Hhex (hematopoietically expressed homeobox): (TS28, RNA in situ)
- Hmgb1 (high mobility group box 1): (TS27, RNA in situ)
- Idh1 (isocitrate dehydrogenase 1 (NADP+), soluble): (TS28, RNA in situ)
- Igsf5 (immunoglobulin superfamily, member 5): (TS26, RNA in situ)
- Ing4 (inhibitor of growth family, member 4): (TS27, RNA in situ)
- Kank1 (KN motif and ankyrin repeat domains 1): (TS28, RNA in situ); (TS26, RNA in situ)
- Kcnj1 (potassium inwardly-rectifying channel, subfamily J, member 1): (TS26, RNA in situ)
- Kcnk1 (potassium channel, subfamily K, member 1): (TS26, RNA in situ); (TS28, RNA in situ)
- Klf3 (Kruppel-like transcription factor 3 (basic)): (TS27, RNA in situ)
- Krt18 (keratin 18): (TS26, RNA in situ); (TS28, RNA in situ)
- Krt23 (keratin 23): (TS26, RNA in situ); (TS28, RNA in situ)
- Krt7 (keratin 7): (TS28, RNA in situ); (TS26, RNA in situ)
- Krt8 (keratin 8): (TS26, RNA in situ)
- L1cam (L1 cell adhesion molecule): (TS28, RNA in situ)
- Lama1 (laminin, alpha 1): (TS26, RNA in situ)
- Lama5 (laminin, alpha 5): (TS26, RNA in situ)
- Lamb1 (laminin B1): (TS26, RNA in situ); (TS28, RNA in situ)
- Ldha (lactate dehydrogenase A): (TS28, RNA in situ)
- Lig1 (ligase I, DNA, ATP-dependent): (TS26, RNA in situ); (TS28, RNA in situ)
- Lsr (lipolysis stimulated lipoprotein receptor): (TS27, RNA in situ)
- Mal (myelin and lymphocyte protein, T cell differentiation protein): (TS26, RNA in situ); (TS28, RNA in situ)
- Map3k7 (mitogen-activated protein kinase kinase kinase 7): (TS26, RNA in situ)
- Mboat1 (membrane bound O-acyltransferase domain containing 1): (TS26, RNA in situ)
- Mdh2 (malate dehydrogenase 2, NAD (mitochondrial)): (TS28, RNA in situ)
- Mgst1 (microsomal glutathione S-transferase 1): (TS26, RNA in situ)
- Mif (macrophage migration inhibitory factor (glycosylation-inhibiting factor)): (TS26, RNA in situ)
- Mta1 (metastasis associated 1): (TS27, RNA in situ)
- Muc20 (mucin 20): (TS28, RNA in situ); (TS26, RNA in situ)
- Ncoa1 (nuclear receptor coactivator 1): (TS27, RNA in situ)
- Otub1 (OTU domain, ubiquitin aldehyde binding 1): (TS27, RNA in situ)
- Pax2 (paired box 2): (TS26, immunohistochemistry) PMID:17082250; (TS27, RNA in situ)
- Pax8 (paired box 8): (TS28, RNA in situ)
- Pde8b (phosphodiesterase 8B): (TS28, RNA in situ); (TS26, RNA in situ)
- Pdha1 (pyruvate dehydrogenase E1 alpha 1): (TS28, RNA in situ)
- Pkd1 (polycystin 1, transient receptor potential channel interacting): (TS26, immunohistochemistry) PMID:9140045
- Pla2g2f (phospholipase A2, group IIF): (TS28, RNA in situ)
- Plagl2 (pleiomorphic adenoma gene-like 2): (TS27, RNA in situ)
- Plekha1 (pleckstrin homology domain containing A1): (TS28, RNA in situ); (TS26, RNA in situ)
- Pole3 (polymerase (DNA directed), epsilon 3 (p17 subunit)): (TS27, RNA in situ)
- Pou3f3 (POU domain, class 3, transcription factor 3): (TS27, RNA in situ)
- Ppm1l (protein phosphatase 1 (formerly 2C)-like): (TS26, RNA in situ)
- Prdx1 (peroxiredoxin 1): (TS26, RNA in situ); (TS28, RNA in situ)
- Preb (prolactin regulatory element binding): (TS27, RNA in situ)
- Prr5l (proline rich 5 like): (TS26, RNA in situ)
- Prss8 (serine protease 8 (prostasin)): (TS28, RNA in situ); (TS26, RNA in situ)
- Ptpn11 (protein tyrosine phosphatase, non-receptor type 11): (TS28, immunohistochemistry) PMID:11832424
- Rad18 (RAD18 E3 ubiquitin protein ligase): (TS27, RNA in situ)
- Rbm47 (RNA binding motif protein 47): (TS26, RNA in situ)
- Rela (Rela proto-oncogene, NFKB subunit): (TS27, RNA in situ)
- Rhbg (Rh family B glycoprotein): (TS28, RNA in situ); (TS26, RNA in situ)
- Rnf146 (ring finger protein 146): (TS27, RNA in situ)
- Scnn1b (sodium channel, nonvoltage-gated 1 beta): (TS26, RNA in situ)
- Scnn1g (sodium channel, nonvoltage-gated 1 gamma): (TS28, RNA in situ); (TS26, RNA in situ)
- Sdhd (succinate dehydrogenase complex, subunit D, integral membrane protein): (TS26, RNA in situ)
- Sema3c (sema domain, immunoglobulin domain (Ig), short basic domain, secreted, (semaphorin) 3C): (TS26, RNA in situ)
- Slc14a2 (solute carrier family 14 (urea transporter), member 2): (TS26, RNA in situ); (TS28, RNA in situ)
- Slc16a7 (solute carrier family 16 (monocarboxylic acid transporters), member 7): (TS26, RNA in situ)
- Slc23a2 (solute carrier family 23 (nucleobase transporters), member 2): (TS25, immunohistochemistry) PMID:22990596; (TS26, immunohistochemistry) PMID:22990596
- Slc25a3 (solute carrier family 25 (mitochondrial carrier, phosphate carrier), member 3): (TS26, RNA in situ)
- Slc35a3 (solute carrier family 35 (UDP-N-acetylglucosamine (UDP-GlcNAc) transporter), member 3): (TS26, RNA in situ)
- Slc35b1 (solute carrier family 35, member B1): (TS26, RNA in situ)
- Slc43a2 (solute carrier family 43, member 2): (TS26, RNA in situ)
- Slc8a1 (solute carrier family 8 (sodium/calcium exchanger), member 1): (TS26, RNA in situ)
- Smarca5 (SNF2 related chromatin remodeling ATPase 5): (TS27, RNA in situ)
- Smarce1 (SWI/SNF related BAF chromatin remodeling complex subunit E1): (TS27, RNA in situ)
- Sorl1 (sortilin-related receptor, LDLR class A repeats-containing): (TS26, RNA in situ)
- Sort1 (sortilin 1): (TS26, RNA in situ)
- Sox4 (SRY (sex determining region Y)-box 4): (TS27, RNA in situ)
- Sox9 (SRY (sex determining region Y)-box 9): (TS27, RNA in situ)
- Stc1 (stanniocalcin 1): (TS25, RNA in situ) PMID:11146507; (TS26, RNA in situ); 1 more
- Stx2 (syntaxin 2): (TS25, RNA in situ) PMID:10469351
- Tbc1d14 (TBC1 domain family, member 14): (TS26, RNA in situ)
- Tcf7l1 (transcription factor 7 like 1 (T cell specific, HMG box)): (TS27, RNA in situ)
- Tead2 (TEA domain family member 2): (TS27, RNA in situ)
- Tfdp1 (transcription factor Dp 1): (TS27, RNA in situ)
- Tfe3 (transcription factor E3): (TS27, RNA in situ)
- Trp53 (transformation related protein 53): (TS27, RNA in situ)
- Uqcrh (ubiquinol-cytochrome c reductase hinge protein): (TS26, RNA in situ)
- Vav3 (vav guanine nucleotide exchange factor 3): (TS26, RNA in situ); (TS28, RNA in situ)
- Wnk4 (WNK lysine deficient protein kinase 4): (TS26, RNA in situ)
- Wnt4 (WNT family member 4): (TS28, RNA in situ); (TS27, RNA in situ)
- Wnt9b (WNT family member 9B): (TS27, RNA in situ); (TS25, RNA in situ); 1 more
- Zbtb7a (zinc finger and BTB domain containing 7a): (TS27, RNA in situ)
